Gene set: PMC6428271-pone.0213813.s007.xlsx-LPS Anti IL-10R Significant PPI-node1 IRF6
Species: Homo sapiens
Database: Enrichr library Rummagene transcription factors
Study: PMC6428271
Set type: gene sets mined from supplementary tables of open-access papers
Resource: https://rummagene.com/

Genes (75):
- A2M (alpha-2-macroglobulin)
- ACTC1 (actin alpha cardiac muscle 1)
- ACTN4 (actinin alpha 4)
- AHSG (alpha 2-HS glycoprotein)
- APOA1 (apolipoprotein A1)
- ATP5F1B (ATP synthase F1 subunit beta)
- CAP1 (cyclase associated actin cytoskeleton regulatory protein 1)
- CAPZA1 (capping actin protein of muscle Z-line subunit alpha 1)
- CCT3 (chaperonin containing TCP1 subunit 3)
- CCT6A (chaperonin containing TCP1 subunit 6A)
- CLIC1 (CLIC family member 1)
- EEF1B2 (eukaryotic translation elongation factor 1 beta 2)
- GAPDH (glyceraldehyde-3-phosphate dehydrogenase)
- GDI2 (GDP dissociation inhibitor 2)
- GSTO1 (glutathione S-transferase omega 1)
- H1-4 (H1.4 linker histone, cluster member)
- H2AZ2 (H2A.Z variant histone 2)
- H3C13 (H3 clustered histone 13)
- H3C14 (H3 clustered histone 14)
- H3C15 (H3 clustered histone 15)
- HMGA1 (high mobility group AT-hook 1)
- HMGB1 (high mobility group box 1)
- HNRNPL (heterogeneous nuclear ribonucleoprotein L)
- HP1BP3 (heterochromatin protein 1 binding protein 3)
- HSP90AA1 (heat shock protein 90 alpha family class A member 1)
- HSP90AA4P (heat shock protein 90 alpha family class A member 4, pseudogene)
- HSPA5 (heat shock protein family A (Hsp70) member 5)
- HSPA8 (heat shock protein family A (Hsp70) member 8)
- HSPA9 (heat shock protein family A (Hsp70) member 9)
- HSPB1 (heat shock protein family B (small) member 1)
- MTPN (myotrophin)
- NACA (nascent polypeptide associated complex subunit alpha)
- NME1-NME2 (NME1-NME2 readthrough)
- NME2 (NME/NM23 nucleoside diphosphate kinase 2)
- NME2P1 (NME2 pseudogene 1)
- NPM1 (nucleophosmin 1)
- P4HB (prolyl 4-hydroxylase subunit beta)
- PCBP1 (poly(rC) binding protein 1)
- PDIA6 (protein disulfide isomerase family A member 6)
- PEBP1 (phosphatidylethanolamine binding protein 1)
- PGD (phosphogluconate dehydrogenase)
- PGK1 (phosphoglycerate kinase 1)
- PPIA (peptidylprolyl isomerase A)
- PRDX6 (peroxiredoxin 6)
- PSMD3 (proteasome 26S subunit, non-ATPase 3)
- RACK1 (receptor for activated C kinase 1)
- RPL10A (ribosomal protein L10a)
- RPL13A (ribosomal protein L13a)
- RPL14 (ribosomal protein L14)
- RPL23 (ribosomal protein L23)
- RPL27 (ribosomal protein L27)
- RPL4 (ribosomal protein L4)
- RPL7 (ribosomal protein L7)
- RPS18 (ribosomal protein S18)
- RPS2 (ribosomal protein S2)
- RPS26 (ribosomal protein S26)
- RPS26P11 (ribosomal protein S26 pseudogene 11)
- RPS28 (ribosomal protein S28)
- SET (SET nuclear proto-oncogene)
- SETSIP (SET like protein)
- SFPQ (splicing factor proline and glutamine rich)
- SNRPE (small nuclear ribonucleoprotein polypeptide E)
- SOD1 (superoxide dismutase 1)
- SRM (spermidine synthase)
- TAGLN2 (transgelin 2)
- TF (transferrin)
- TKT (transketolase)
- TMSB4X (thymosin beta 4 X-linked)
- TPI1 (triosephosphate isomerase 1)
- TUBA1B (tubulin alpha 1b)
- TUBB (tubulin beta class I)
- TUBB4B (tubulin beta 4B class IVb)
- VAT1 (vesicle amine transport 1)
- VCP (valosin containing protein)
- YWHAE (tyrosine 3-monooxygenase/tryptophan 5-monooxygenase activation protein epsilon)
